Organism: Homo sapiens
Source: KEA3, Cheng.PPI library
Content: binding partners compiled by Cheng and colleagues

Interacting proteins (6):
- EPHA2 (EPH receptor A2)
- PRKACG (protein kinase cAMP-activated catalytic subunit gamma)
- TDRD7 (tudor domain containing 7)
- YWHAG (tyrosine 3-monooxygenase/tryptophan 5-monooxygenase activation protein gamma)
- YWHAQ (tyrosine 3-monooxygenase/tryptophan 5-monooxygenase activation protein theta)
- YWHAZ (tyrosine 3-monooxygenase/tryptophan 5-monooxygenase activation protein zeta)

Kinase: CDK17 (cyclin dependent kinase 17)
